# malate dehydrogenase activity

Organism: Xenopus tropicalis
Source: Gene Ontology annotations
Aspect: molecular function
Evidence codes: IEA electronic annotation

Catalysis of the reversible conversion of pyruvate or oxaloacetate to malate.

Genes annotated directly (3):
- mdh1 (malate dehydrogenase 1): enables, IEA
- mdh1b (malate dehydrogenase 1B): enables, IEA
- mdh2 (malate dehydrogenase 2): enables, IEA

Further genes annotated to more specific terms (3):
- me1 (malic enzyme 1, NADP(+)-dependent, cytosolic)
- me2 (malic enzyme 2, NAD(+)-dependent, mitochondrial)
- me3 (malic enzyme 3, NADP(+)-dependent, mitochondrial)

Identifier: GO:0016615
Parent terms: is a oxidoreductase activity, acting on CH-OH group of donors
Child terms with annotated genes: malic enzyme activity (3); L-malate dehydrogenase (NAD+) activity (3)
